Set: GOMF_HYDROLASE_ACTIVITY_HYDROLYZING_N_GLYCOSYL_COMPOUNDS
Species: Homo sapiens
Database: MSigDB 2026.2.Hs, GO molecular function
Description: hydrolase activity, hydrolyzing N-glycosyl compounds
Exact source: GO:0016799

Members (36):
- ADPRHL1 (ADP-ribosylhydrolase like 1)
- ADPRH (ADP-ribosylarginine hydrolase)
- MAN2A2 (mannosidase alpha class 2A member 2)
- NEIL2 (nei like DNA glycosylase 2)
- SMUG1 (single-strand-selective monofunctional uracil-DNA glycosylase 1)
- MACROD2 (mono-ADP ribosylhydrolase 2)
- APEX1 (apurinic/apyrimidinic endodeoxyribonuclease 1)
- QNG1 (Q-nucleotide N-glycosylase 1)
- DCTD (dCMP deaminase)
- SARM1 (sterile alpha and TIR motif containing 1)
- IL18R1 (interleukin 18 receptor 1)
- MUTYH (mutY DNA glycosylase)
- BST1 (bone marrow stromal cell antigen 1)
- IL1RAPL2 (interleukin 1 receptor accessory protein like 2)
- DNPH1 (2'-deoxynucleoside 5'-phosphate N-hydrolase 1)
- IL1RAPL1 (interleukin 1 receptor accessory protein like 1)
- IL1R1 (interleukin 1 receptor type 1)
- NEIL1 (nei like DNA glycosylase 1)
- MAN2A1 (mannosidase alpha class 2A member 1)
- IL36R (interleukin 36 receptor)
- NTHL1 (nth like DNA glycosylase 1)
- UNG (uracil DNA glycosylase)
- NEIL3 (nei like DNA glycosylase 3)
- PCNA (proliferating cell nuclear antigen)
- TDG (thymine DNA glycosylase)
- IL18RAP (interleukin 18 receptor accessory protein)
- CD38 (CD38 molecule)
- OGG1 (8-oxoguanine DNA glycosylase)
- MBD4 (methyl-CpG binding domain 4, DNA glycosylase)
- IL33R (interleukin 33 receptor)
- IL1RAP (interleukin 1 receptor accessory protein)
- MPG (N-methylpurine DNA glycosylase)
- ADPRS (ADP-ribosylserine hydrolase)
- MACROD1 (mono-ADP ribosylhydrolase 1)
- SIRAL1 (SIR2 antiphage like 1)
- OARD1 (O-acyl-ADP-ribose deacylase 1)
